Organism: Bos taurus
Source: Gene Ontology annotations
Aspect: biological process
Evidence codes: IBA biological aspect of ancestor; IEA electronic annotation

Genes annotated directly (3):
- ADH5 (alcohol dehydrogenase 5 (class III), chi polypeptide): involved in, IEA; IBA
- ESD (esterase D): involved in, IEA
- ADH4 (alcohol dehydrogenase 4 (class II), pi polypeptide): involved in, IBA

GO term: formaldehyde catabolic process
The chemical reactions and pathways resulting in the breakdown of formaldehyde (methanal, H2C=O), the simplest aldehyde.
Identifier: GO:0046294
Synonyms: formaldehyde breakdown; formaldehyde catabolism; formaldehyde degradation; methanal catabolic process; methanal catabolism
Parent terms: is a small molecule catabolic process; is a aldehyde catabolic process; is a formaldehyde metabolic process; is a cellular detoxification of aldehyde
